Organism: Danio rerio
Source: Alliance of Genome Resources disease annotations
Evidence codes: IEA electronic annotation

Associated genes (4):
- smad6a (SMAD family member 6a): implicated via orthology, IEA based on SMAD6 (Hsa)
- smad6b (SMAD family member 6b): implicated via orthology, IEA based on SMAD6 (Hsa)
- hoxa11b (homeobox A11b): implicated via orthology, IEA based on HOXA11 (Hsa)
- hoxa11a (homeobox A11a): implicated via orthology, IEA based on HOXA11 (Hsa)

Disease: radioulnar synostosis
Identifier: DOID:9827
Parent terms: is a physical disorder; is a synostosis
